TNF alpha production (TNFA produ)
Therapeutic Target Database, clinical trial target

Synonyms: Tumor necrosis factor alpha production

Drugs by highest clinical status
Phase 2: SH-529 (modulator)
